# IRE1-TRAF2-ASK1 complex

Organism: Mus musculus
Source: Gene Ontology annotations
Aspect: cellular component
Evidence codes: IBA biological aspect of ancestor; IDA direct assay; IEA electronic annotation; ISO sequence orthology

A protein complex of the endoplasmic reticulum membrane that consists of IRE1 (Inositol-requiring enzyme-1), TRAF2 (TNF receptor-associated factor 2) and ASK1 (Apoptosis signal-regulating kinase 1, a MAP3K).

Genes annotated directly (4):
- Ern1 (endoplasmic reticulum to nucleus signalling 1): part of, IBA; IEA; ISO
- Map3k5 (mitogen-activated protein kinase kinase kinase 5): part of, IEA; ISO
- Traf2 (TNF receptor-associated factor 2): part of, IDA (existence overlaps response to endoplasmic reticulum stress) PMID:12050113; IBA; IEA; ISO
- Ern2 (endoplasmic reticulum to nucleus signalling 2): part of, IDA (existence overlaps response to endoplasmic reticulum stress) PMID:12050113; IBA

Identifier: GO:1990604
Parent terms: is a membrane protein complex; is a endoplasmic reticulum protein-containing complex; part of endoplasmic reticulum membrane
